Organism: Homo sapiens
Source: DisGeNET, all sources
Class: Disease or Syndrome

Score 0.3 or more (1):
AVPR2

Score below 0.1, mostly text-mined (13):
AVP, AQP2, ADRA1A, ADRA2B, BRS3, EDNRA, GPR42, MSN, SSTR4, VWF, LPAR2, CXCR6, ACKR3

Disease: Nephrogenic Syndrome of Inappropriate Antidiuresis
UMLS: C1845202
